Organism: Mus musculus
Source: miEAA, GO Annotations indirect mature

microRNAs (2):
mmu-miR-16-5p, mmu-miR-760-5p

microRNA set: cellular response to cGMP (GO:0071321)
